# mucinous cystadenocarcinoma

Organism: Homo sapiens
Source: Alliance of Genome Resources disease annotations
Evidence codes: IEP expression pattern

A cystadenocarcinoma that derives from epithelial cells originating in glandular tissue, with a capsulated structure and mucus-producing cells.

Associated genes (2):
- LHCGR (luteinizing hormone/choriogonadotropin receptor): marker, IEP PMID:11994539
- SGK1 (serum/glucocorticoid regulated kinase 1): marker, IEP PMID:11994539

Identifier: DOID:3603
Synonyms: mucinous cystadenocarcinomas; pseudomucinous cystadenocarcinoma
Parent terms: is a cystadenocarcinoma
